# astroblastoma, MN1-altered

Organism: Rattus norvegicus
Source: Rat Genome Database disease ontology annotations
Evidence codes: ISO sequence orthology

An astroblastoma that is characterized by astroblastoma-like morphology with MN1 rearrangements involving the meningioma 1 (MN1) gene on chromosome 22q.

Genes annotated directly (1):
- Tsc2 (TSC complex subunit 2): ISO from ClinVar PMID:25741868

Identifier: DOID:0080904
Synonyms: CNS high-grade neuroepithelial tumors with MN1 alteration
Parent terms: is a astroblastoma
